Gene list: hsa-miR-10b-5p
Species: Homo sapiens
Database: Harmonizome dataset MiRTarBase microRNA Targets
Link: http://mirtarbase.mbc.nctu.edu.tw/php/detail.php?mirtid=MIRT006369
Set type: microRNA
Association: target gene-microRNA associations from low-throughput or high-throughput microRNA targeting studies
Measurement: association by data aggregation

Genes (124):
CHPF2, SCMH1, RBM17, RALBP1, IGSF1, PRMT7, SLC25A5, ARFGEF1, TFAP2C, PIK3CD, STT3A, NR4A3, PAX6, LMF2, NIPSNAP2, AASDH, TXNDC16, UHRF1, PPP3CB, GLB1L3, MSL3, KLF4, RGP1, LRP3, NEK7,
TENM3, TP53, SYT11, STK33, GK, FAM13A, APLNR, ZC3H18, PFAS, PTPRT, EXTL3, NAP1L1, LSS, DLAT, SLC25A30, TRA2B, NPTX1, RPS8, PABPC1, DMWD, THUMPD1, IPCEF1, FEM1B, MAPRE1, PIEZO1,
MT-ND6, RTKN2, NF1, PPARA, PPP1R13B, KBTBD6, HNRNPF, ERLIN1, CTBP1, PARL, SURF6, CAMSAP3, SLC2A3, DDHD2, PSMD13, NUFIP2, EPHA4, UROD, RUNDC3B, BCL2L11, ATG13, SETD7, MSTO1, ORAI2, HK1,
EIF1, BLTP2, RPS9, H2AC16, DIAPH2, XPO7, AP3M1, ACTG1, SPOUT1, CDK2, HSPA1B, PRRC2C, CDKN1A, NRP2, FASN, KIF21A, FUT6, PSMD11, ESYT1, SDC1, GRINA, CSNK2A1, NOTCH1, COL6A2, CDK12,
GLOD4, LRRC59, ILRUN, COPS5, ADRA1B, NCOR2, LEMD3, SMCHD1, CLPTM1, CDKN2A, ZNF318, LAMC1, TSPAN33, POLR2A, INHBA, NSD3, HOXD10, SRSF1, TUBA1B, PRPF8, PLA2G4F, ACLY, USP3, UBE2Z
